HLX (H2.0 like homeobox)
Homo sapiens, ChEA3 tissue library, pancreas

Content: genes co-expressed with the factor in samples of this tissue

Co-expressed genes (300):
TNFSF12, RAB3IL1, BANP, MTMR14, RNF166, PRR5L, CSK, HSPA12B, RFTN1, DYSF, EEF1D, WWP2, PLEKHO2, GRK6P1, GRK6, MOB3A, UCP2, DENND1A, HVCN1, ARRB2, ARHGAP31, NPRL3, IL16, PSTPIP1, PPM1M,
FAM78A, RPS5P2, MOB2, FAM53B, MT1B, AL356585.1, AL356585.2, RP11-309L24.6, RBM38, PIK3CD, MCRS1, MAP3K3, KDM8, BST1, RGS19, TNIP2, CTIF, MAF1, UBOX5, FNBP1, PRMT7, CCND3, ILK, RBP7, GAS7,
LSP1, MYO1F, HRH2, ACD, HNRNPA1P34, FES, RRN3P2, PACS1, GNAI2, INPP5K, AGAP2, FANCD2P2, E2F4, NCKAP1L, CTC-232H10.1, ZBTB47, CATSPERZ, CD34, CYTH4, NCF4, SH2D3C, VPS4A, UBXN1, CCDC69, MAPKAPK3,
PLEKHO1, MYO1G, ARHGAP9, RPL29P7, VAC14, CTU2, FHL3, MAP4K2, PRAM1, JAML, WAS, FMNL3, AKNA, RASA3, PFN1P1, CRACR2A, KRT18P40, NLRC3, ACTL8, IRF5, SMG9, PTPN6, IKZF3, NCR1, KRT8P51,
FGR, NCF1, TLE4, CCDC102A, ELL, GPR137, RPS6KB2, NPR1, RASGRP4, ICAM3, PSME3IP1, TXNRD2, SH3BP5L, EIF3G, KATNB1, PPP1R18, CPNE2, BCL11A, HGH1, STK10, DOCK2, PLEKHF1, SUGP1, NFATC2, HLA-DPB1,
BATF3, AD000091.3, CTD-2375G15.1, THEMIS2, ABI3, RCSD1, NHSL2, CIZ1, USF2, ARHGEF15, ZYX, NLRP3, LHX2, CCDC22, PYCR2, PIK3R6, TIMCCP1, GPSM3, IL2RB, EIF4A1P5, HK1, SPI1, BRPF1, FMNL1, LYL1,
SGF29, MEFV, SHE, PTPRC, RP5-1099D15.1, CATSPER1, GIMAP1, PIK3R5, RP5-1057J7.1, ZNF362, APOL3, CSF2RB, SPOUT1, MFSD2B, HIC1, RP11-296P7.4, RHOG, FCN1, KLF2, PPP1R16B, GS1-184P14.2, RPS26P6, OSTF1P1, WDFY4, C8orf58,
RPS16P9, LHPP, KRT33B, SLA, FXYD5, SYDE1, CTD-2013N17.1, ACTB, KIF17, TASL, APBA2, DISC1, SORBS3, PALMD, IFI16, ITGAM, RASSF2, DOK3, TIPE2, ARL11, PTPRCAP, RPSAP76, GALNT15, ITPKB, SLX9P1,
ZEB2, NOP56P1, RIPOR1, AC004231.7, VSTM1, FGD2, BNC2, CTB-133G6.1, SP140, PTPRE, CRTAP, FPGS, CD37, SEPTIN6, SNX20, CSF3R, ZNF385A, JAK3, MATK, PARVG, LRP3, PPM1F, ARHGAP25, PTPN22, BCL11B,
HCLS1, GRAP, ZNF831, CR1, RP11-107F6.4, APBB1IP, AC009950.1, TGFB1I1, WDR81, LCP2, CPED1, DOCK8, TWF2, TRBC1, LIMS2, SLAMF6, XAB2, TRAC, MYO9B, CD2, SCARF2, GMIP, CYTH1, GNLY, ARAF,
MNDA, GVINP1, CYTIP, RRP7A, CD52, CORO1A, SLAMF1, GPR65, RP11-1094M14.8, RPS23P8, TAGAP, NHERF2, HRAS, ZFP91-CNTF, GPX1P2, TMEM204, TIFAB, RIN3, TAB1, SP2, NOC2LP2, IKZF1, PTPN7, GIMAP5, ARHGAP15,
FPR1, TLN1, KIAA0930, CD48, S100A8, RPSAP49, MAP4K1, TRGC2, RPL7AP6, SUFU, MYOM2, FGD3, IRF8, P2RY8, RGS14, S1PR1, TYROBP, GIMAP7, S100A9, FYB1, ZNF366, MARK2P14, KCTD17, GIMAP4, AL078584.1
